microRNA set: Carcinoma periampullary
Species: Homo sapiens
Database: miEAA, MNDR precursor

microRNAs (2):
hsa-mir-31, hsa-mir-375
